Organism: Rattus norvegicus
Source: Rat Genome Database disease ontology annotations
Evidence codes: ISO sequence orthology

Genes annotated directly (6):
- Aicda (activation-induced cytidine deaminase): treatment, ISO PMID:20404277
- Bcl2 (BCL2, apoptosis regulator): susceptibility, ISO PMID:14695177
- Cdkn2a (cyclin-dependent kinase inhibitor 2A): ISO PMID:11113205
- Il10 (interleukin 10): ISO PMID:26140236
- Robo1 (roundabout guidance receptor 1): ameliorates, ISO PMID:34268498
- Tnf (tumor necrosis factor): treatment, ISO PMID:2022919

Disease: plasmacytoma
Any discrete, presumably solitary, mass of neoplastic PLASMA CELLS either in BONE MARROW or various extramedullary sites.
Identifier: DOID:3721
Synonyms: Plasma Cell Tumor; Plasma Cell Tumors; Plasmacytomas; Plasmocytoma; Plasmocytomas; solitary myeloma
Parent terms: is a lymphoproliferative syndrome; is a plasma cell neoplasm
